microRNA set: GO0048786 presynaptic active zone
Species: Rattus norvegicus
Database: miEAA, miRWalk GO mature

microRNAs (8):
rno-miR-150-5p rno-miR-23a-3p rno-miR-290 rno-miR-327 rno-miR-342-3p rno-miR-34a-5p rno-miR-485-5p rno-miR-7a-5p
